Organism: Homo sapiens
Source: GenCC gene-disease validity submissions

Genes (1):
- CYB5R3 (cytochrome b5 reductase 3): supportive (autosomal recessive, Orphanet) PMID:18202104 PMID:18820099

Disease: hereditary methemoglobinemia
Identifier: MONDO:0018963
